adult frontal cortex
Homo sapiens, Enrichr library Tissue Protein Expression from Human Proteome Map

Set type: proteins with high abundance in a cell line or tissue by mass spectrometry
Resource: http://www.humanproteomemap.org/index.php

Genes (301):
UNC5A, SUSD5, EFNA5, SEMA6A, GALNT9, SYT17, TBC1D19, GPR27, KCNG4, PIANP, AMIGO1, FHDC1, IL12RB1, FAM167B, ZAR1, RUSC1, NYX, CCSER1, TMEFF2, EFNB3, COLEC10, NLRP8, BAALC, C1QTNF4, GABRA5,
TMEM178A, SAMD12, EBF4, SH3RF3, ASPHD1, TMEM121B, NDFIP2, TMEM132E, DGAT2L6, MYRF, MAGEE1, CNR1, SYT16, RNF183, CDH18, HTR2A, XKR4, NHSL1, ASIC1, DENND6B, TSPAN5, ZNF165, KMT5B, TFAP2C, TAF1D,
TRIM62, KCNA6, C17orf100, NYAP2, TMEM145, SEZ6L, CBARP, ZNF334, RTN4R, VSTM2B, SYCE3, HAS3, SLC7A10, PTPN5, VSTM2A, KCNMB4, KIAA1549L, RFPL2, PLAG1, ADARB2, OR5M9, C2CD4C, CX3CL1, XKR5, NLRP9,
SAMD10, SHC3, PMCH, ARSJ, IL4, CBLN2, LOC100129520, FAM193B, SPATA21, LRRTM2, CACNG2, MEGF8, NEU2, GFI1, FAAP100, PLPPR2, OR51T1, CNTN3, TCF15, PRSS45P, PSENEN, BMP3, ONECUT1, ETFBKMT, HTR1B,
RAB40B, R3HDM2, TAS2R31, CPAMD8, TLNRD1, CALY, ZC3H12B, KCNK4, CGREF1, CNIH2, ZDHHC9, ZSCAN30, MIP, TMEM63C, KLHL8, SLC68A1, FAM110B, MCIDAS, SYT13, VXN, PCDH19, CACNG7, SLC6A7, AJAP1, SEMA6B,
CCNJ, GRM4, ANKRD16, HEPACAM2, SPOCK3, GPC5, LURAP1, ABCG4, ABHD1, SOCS7, KCNC2, KCNG1, EIF2AK1, KCND2, PRRT3, DBNDD1, TMEM278, PCDH17, GABRG1, E2F8, OR52N2, CFAP47, GJB6, NTNG1, METRNL,
STOX2, KCNJ3, LINGO2, CNIH3, AADACL3, PYGO1, RHNO1, TMEM235, SCN1B, LMTK3, SHISA7, TPGS1, LRRTM1, MBOAT4, SPATA31G1, OR8U1, NPY2R, PRL, BTBD17, CIMIP2A, KCND1, SLC22A23, GRIN2A, FBXO27, SCHIP1,
CALHM3, MOAP1, RNF144B, NIPAL3, IQCJ-SCHIP1, CHRM4, SOCS2, TRAF7, ZFAND5, ZNF350, DACT3, GABRD, RAB7B, NPBWR2, GPR148, DNAJC5G, SRD5A3, OR6X1, ENC1, HOXB6, MARCHF9, KCNV1, CREG2, EGR1, SSTR2,
ANKRD60, LRRTM3, MCHR2, PAIP2B, MYRIP, ISLR2, ADAM11, FOXB2, C11orf91, NXPE2, DGKH, SYNDIG1, AKAP5, CIMAP2, TRIM31, CTXN1, TRMT10B, OR5K2, RLN1, NRN1, TMPRSS7, IFI44, SH3RF1, GRM1, SLC37A3,
DGCR2, BAIAP3, PRSS48, NPY, LRRC70, HAPLN3, SLC22A14, ARNT2, EPHX4, ZC3H3, HJV, SEZ6, GRIK5, LRRC73, PLPPR4, NRSN1, ASPHD2, PTH1R, CCDC144NL, ATRNL1, SLC7A11, CALHM1, NEUROG3, NPTXR, DAB1,
NAP1L3, SH2D5, IQCF1, MOK, TTYH2, C12orf60, PRR18, TMEM178B, PPP1R17, CDIP1, EVI2A, XKR6, AMER3, DIPK1A, ZSCAN9, ASB1, PRDM13, ADGRA1, INSL4, FUT9, KCNJ11, TMEM266, CD1E, LOC338667, DIO2,
CSRNP3, LOC100287651, RTN4RL2, SHISA9, SLC60A1, TMEM240, TNFRSF21, ADRA2B, JRK, SLC6A16, ADRA1A, GPATCH2, CDH8, FAM13C, CNTN5, ZNF582, SERP2, PTGER4, BTG2, SLC35F3, ITPKA, CA11, SIGLEC6, TCEAL7, ZNF655,
SPRED1
